UBXN6 (Homo sapiens): relations recorded in curated interaction databases

UBXN6 interacts with AAAS (BioGRID) [PMID 33961781]; ABCF3 (BioGRID) [PMID 33961781]; ACTBL2 (BioGRID) [PMID 26389662]; ACTR5 (BioGRID) [PMID 33961781]; ACTR8 (BioGRID) [PMID 33961781]; AKAP10 (BioGRID) [PMID 33961781]; ALPP (BioGRID) [PMID 18775313]; ANAPC1 (BioGRID) [PMID 33961781]; ANAPC5 (BioGRID) [PMID 33961781]; ANKHD1 (BioGRID) [PMID 33961781]; ANKLE2 (BioGRID) [PMID 33961781]; ANKS1A (BioGRID) [PMID 33961781]; APAF1 (BioGRID) [PMID 33961781]; APEX1 (BioGRID) [PMID 28986522]; APP (BioGRID) [PMID 21832049]; AR (BioGRID) [PMID 32814769]; ARAF (BioGRID) [PMID 26389662]; ARAP1 (BioGRID) [PMID 33961781]; ARAP3 (BioGRID) [PMID 33961781]; ARHGEF1 (BioGRID) [PMID 33961781]; ARHGEF10 (BioGRID) [PMID 33961781]; ARHGEF12 (BioGRID) [PMID 33961781]; ARHGEF2 (BioGRID) [PMID 33961781]; ARHGEF5 (BioGRID) [PMID 33961781]; ARL4D (BioGRID) [PMID 33961781].
UBXN6 interacts with ARMCX5 (BioGRID) [PMID 33961781]; ASB6 (BioGRID) [PMID 33961781]; ASCC3 (BioGRID) [PMID 33961781]; ASPSCR1 (IntAct/BioGRID) [PMID 22337587, 26186194, 26389662, 28514442, 33961781]; ATG7 (BioGRID) [PMID 33961781]; AXL (BioGRID) [PMID 33961781]; BAG3 (BioGRID) [PMID 23824909]; BANP (BioGRID) [PMID 33961781]; BRAT1 (BioGRID) [PMID 33961781]; CAMK2G (BioGRID) [PMID 33961781]; CAMK4 (BioGRID) [PMID 33961781]; CAMKK2 (BioGRID) [PMID 33961781]; CANX (BioGRID) [PMID 22337587]; CAV1 (BioGRID) [PMID 23335559]; CCND1 (BioGRID) [PMID 33961781]; CCT8 (BioGRID) [PMID 22337587]; CCT8L2 (BioGRID) [PMID 33961781]; CCZ1 (BioGRID) [PMID 33961781]; CCZ1B (BioGRID) [PMID 33961781]; CDC23 (BioGRID) [PMID 33961781]; CDC42BPG (BioGRID) [PMID 33961781]; CDC42EP1 (BioGRID) [PMID 33961781]; CDK11B (BioGRID) [PMID 33961781]; CEP97 (BioGRID) [PMID 33961781]; CHEK2 (BioGRID) [PMID 33961781].
UBXN6 interacts with CHTF18 (BioGRID) [PMID 33961781]; CHUK (BioGRID) [PMID 33961781]; CIAO2A (BioGRID) [PMID 33961781]; CKS2 (BioGRID) [PMID 33961781]; COASY (BioGRID) [PMID 33961781]; COPA (BioGRID) [PMID 22337587]; CTC1 (BioGRID) [PMID 33961781]; CTDP1 (BioGRID) [PMID 33961781]; CUL7 (BioGRID) [PMID 33961781]; CXADR (BioGRID) [PMID 34079125]; D2HGDH (BioGRID) [PMID 33961781]; DAZAP2 (IntAct/BioGRID) [PMID 32296183]; DCTN3 (BioGRID) [PMID 33961781]; DERL1 (BioGRID) [PMID 19275885]; DHFR (BioGRID) [PMID 33961781]; DIS3 (BioGRID) [PMID 33961781]; DNAAF5 (BioGRID) [PMID 33961781]; DNAJC11 (BioGRID) [PMID 33961781]; DNAL1 (BioGRID) [PMID 35831314]; DNMBP (BioGRID) [PMID 33961781]; DOCK7 (BioGRID) [PMID 33961781]; DSCC1 (BioGRID) [PMID 33961781]; DST (BioGRID) [PMID 22337587]; DVL2 (BioGRID) [PMID 33961781]; EDRF1 (BioGRID) [PMID 33961781].
UBXN6 interacts with EEF1A2 (BioGRID) [PMID 22337587]; EEF1AKMT3 (BioGRID) [PMID 33961781]; EHBP1L1 (BioGRID) [PMID 33961781]; EHMT2 (BioGRID) [PMID 33961781]; EIF2A (BioGRID) [PMID 33961781]; EIF2AK2 (BioGRID) [PMID 33961781]; EIF2AK4 (BioGRID) [PMID 33961781]; ELAVL1 (BioGRID) [PMID 19322201]; ENTREP1 (IntAct) [PMID 34927784]; ERCC6L (BioGRID) [PMID 33961781]; ERF (BioGRID) [PMID 33961781]; ESPN (BioGRID) [PMID 33961781]; ETV3 (BioGRID) [PMID 33961781]; FAF1 (BioGRID) [PMID 26389662, 28443643]; FAF2 (BioGRID) [PMID 22337587]; FAM168A (IntAct/BioGRID) [PMID 32296183]; FAM91A1 (BioGRID) [PMID 33961781]; FANCA (BioGRID) [PMID 33961781]; FAS (BioGRID) [PMID 34917906]; FBXO7 (BioGRID) [PMID 33961781]; FCSK (BioGRID) [PMID 33961781]; FEM1A (BioGRID) [PMID 33961781]; FLOT1 (BioGRID) [PMID 22337587]; FOXK1 (BioGRID) [PMID 33961781]; FOXK2 (BioGRID) [PMID 33961781].
UBXN6 interacts with GAK (BioGRID) [PMID 33961781]; GIT1 (BioGRID) [PMID 33961781]; GIT2 (BioGRID) [PMID 33961781]; GOLGA2 (BioGRID) [PMID 33961781]; GPAT2 (BioGRID) [PMID 33961781]; GSK3B (IntAct/BioGRID) [PMID 21900206]; GSTM3 (BioGRID) [PMID 33961781]; GTF3C1 (BioGRID) [PMID 33961781]; GTF3C2 (BioGRID) [PMID 33961781]; GTF3C3 (BioGRID) [PMID 33961781]; GTF3C5 (BioGRID) [PMID 33961781]; HAUS5 (BioGRID) [PMID 33961781]; HDLBP (BioGRID) [PMID 33961781]; HECTD3 (BioGRID) [PMID 33961781]; HELLS (BioGRID) [PMID 33961781]; HELZ (BioGRID) [PMID 33961781]; HERC1 (BioGRID) [PMID 33961781]; HERPUD1 (IntAct/HPRD) [PMID 18656546]; HLA-A (IntAct) [PMID 34591642]; HNRNPU (BioGRID) [PMID 22337587]; HOOK1 (BioGRID) [PMID 33961781]; HOOK2 (BioGRID) [PMID 33961781]; HPS5 (BioGRID) [PMID 33961781]; HRAS (BioGRID) [PMID 30639242]; HSPA14 (BioGRID) [PMID 33961781].
UBXN6 interacts with HSPA1A (BioGRID) [PMID 22337587]; HSPA1B (BioGRID) [PMID 22337587]; HSPA7 (BioGRID) [PMID 22337587]; HSPB8 (BioGRID) [PMID 33961781]; IFT122 (BioGRID) [PMID 33961781]; IFT140 (BioGRID) [PMID 33961781]; IKBKG (BioGRID) [PMID 33961781]; INTS14 (BioGRID) [PMID 33961781]; INTS3 (BioGRID) [PMID 33961781]; IQGAP3 (BioGRID) [PMID 33961781]; IRS4 (BioGRID) [PMID 22337587]; ISG15 (BioGRID) [PMID 34599178]; KCTD14 (BioGRID) [PMID 33961781]; KIF18B (BioGRID) [PMID 33961781]; KIFBP (BioGRID) [PMID 33961781]; KLHL26 (BioGRID) [PMID 33961781]; KNL1 (BioGRID) [PMID 33961781]; KNTC1 (BioGRID) [PMID 33961781]; KRAS (BioGRID) [PMID 34079125]; LAMTOR1 (BioGRID) [PMID 34079125]; LCK (BioGRID) [PMID 34079125]; LEO1 (BioGRID) [PMID 33961781]; LIMA1 (BioGRID) [PMID 22337587]; LLGL1 (BioGRID) [PMID 33961781]; LMAN1 (BioGRID) [PMID 22337587].
UBXN6 interacts with MAGEA4 (IntAct/BioGRID) [PMID 25416956, 31515488, 32296183]; MAP1S (BioGRID) [PMID 33961781]; MAP2K2 (BioGRID) [PMID 33961781]; MAP2K3 (BioGRID) [PMID 33961781]; MAP3K5 (BioGRID) [PMID 33961781]; MAP3K6 (BioGRID) [PMID 33961781]; MAPK8 (BioGRID) [PMID 33961781]; MAPRE2 (BioGRID) [PMID 33961781]; MCFD2 (BioGRID) [PMID 22337587]; MCL1 (BioGRID) [PMID 27913212]; MCM3AP (BioGRID) [PMID 33961781]; MDN1 (BioGRID) [PMID 33961781]; MEX3D (BioGRID) [PMID 33961781]; MISP (BioGRID) [PMID 33961781]; MOV10 (BioGRID) [PMID 22658674]; MTR (BioGRID) [PMID 33961781]; MYO1D (BioGRID) [PMID 33961781]; MYO9A (BioGRID) [PMID 33961781]; N4BP2L2 (BioGRID) [PMID 33961781]; NAB2 (BioGRID) [PMID 33961781]; NAV1 (BioGRID) [PMID 33961781]; NCAPD2 (BioGRID) [PMID 33961781]; NCAPG (BioGRID) [PMID 33961781]; NCDN (BioGRID) [PMID 33961781]; NEK9 (BioGRID) [PMID 33961781].
UBXN6 interacts with NFKB1 (BioGRID) [PMID 33961781]; NLGN3 (IntAct/BioGRID) [PMID 25464930]; NLRP2 (BioGRID) [PMID 33961781]; NOC2L (BioGRID) [PMID 33961781]; NPAS1 (BioGRID) [PMID 33961781]; NPLOC4 (BioGRID) [PMID 22337587]; NSFL1C (BioGRID/HPRD) [PMID 18656546, 26389662]; NSMCE3 (BioGRID) [PMID 33961781]; NXF1 (BioGRID) [PMID 22658674]; ODAD2 (BioGRID) [PMID 33961781]; OGT (BioGRID) [PMID 32994395]; OSBPL10 (BioGRID) [PMID 33961781]; OSBPL8 (BioGRID) [PMID 33961781]; OXSR1 (BioGRID) [PMID 33961781]; PAPOLG (BioGRID) [PMID 33961781]; PCNA (IntAct) [PMID 26030842]; PDXDC1 (BioGRID) [PMID 33961781]; PER1 (BioGRID) [PMID 33961781]; PEX1 (BioGRID) [PMID 33961781]; PFKM (BioGRID) [PMID 35831314]; PIK3R2 (BioGRID) [PMID 33961781]; PKN2 (BioGRID) [PMID 33961781]; PLA2G6 (BioGRID) [PMID 33961781]; PLAA (IntAct/BioGRID) [PMID 18775313, 27753622]; PLBD1 (BioGRID) [PMID 33961781].
UBXN6 interacts with PLCD3 (BioGRID) [PMID 33961781]; PLEKHB2 (IntAct/BioGRID) [PMID 32296183]; PLEKHG4 (BioGRID) [PMID 33961781]; PLEKHH3 (BioGRID) [PMID 33961781]; PMS1 (BioGRID) [PMID 33961781]; PMVK (BioGRID) [PMID 33961781]; POGK (BioGRID) [PMID 33961781]; POLD1 (BioGRID) [PMID 33961781]; POLE (BioGRID) [PMID 33961781]; POR (IntAct/BioGRID) [PMID 26186194, 26389662, 28514442, 33961781]; PPFIBP1 (BioGRID) [PMID 33961781]; PPIP5K1 (BioGRID) [PMID 33961781]; PRIM1 (BioGRID) [PMID 33961781]; PRKAR2B (BioGRID) [PMID 33961781]; PRKD2 (BioGRID) [PMID 33961781]; PRKDC (BioGRID) [PMID 22337587]; PRKN (BioGRID) [PMID 35256949, 35509820]; PRR14L (BioGRID) [PMID 33961781]; PSG11 (BioGRID) [PMID 33961781]; PSMD2 (BioGRID) [PMID 18656546]; PTBP3 (BioGRID) [PMID 33961781]; PTER (BioGRID) [PMID 33961781]; PXMP2 (BioGRID) [PMID 34079125]; QRICH1 (BioGRID) [PMID 33961781, 35831314]; RAB11A (BioGRID) [PMID 34079125].
UBXN6 interacts with RAD17 (BioGRID) [PMID 33961781]; RAD50 (BioGRID) [PMID 33961781]; RFC3 (BioGRID) [PMID 33961781]; RFC5 (BioGRID) [PMID 33961781]; RGL3 (BioGRID) [PMID 33961781]; RGPD5 (BioGRID) [PMID 33961781]; RGPD6 (BioGRID) [PMID 33961781]; RGPD8 (BioGRID) [PMID 33961781]; RHPN2 (BioGRID) [PMID 33961781]; RICTOR (BioGRID) [PMID 33961781]; RIN1 (BioGRID) [PMID 33961781]; RIPK1 (BioGRID) [PMID 33961781]; RLIM (BioGRID) [PMID 33961781]; RMND5B (BioGRID) [PMID 33961781]; RNF31 (BioGRID) [PMID 33961781]; RPS3 (BioGRID) [PMID 22337587]; RPS6KA3 (BioGRID) [PMID 35831314]; RPS6KA4 (BioGRID) [PMID 33961781]; RTEL1 (BioGRID) [PMID 33961781]; RUVBL1 (BioGRID) [PMID 22337587]; RUVBL2 (BioGRID) [PMID 22337587]; SAMD1 (BioGRID) [PMID 33961781]; SBF1 (BioGRID) [PMID 33961781]; SEPTIN9 (BioGRID) [PMID 22337587]; SETX (BioGRID) [PMID 33961781].
UBXN6 interacts with SKIC2 (BioGRID) [PMID 33961781]; SMC4 (BioGRID) [PMID 33961781]; SMG8 (BioGRID) [PMID 33961781]; SMURF1 (BioGRID) [PMID 20804422]; SNX27 (BioGRID) [PMID 34315543]; SNX3 (BioGRID) [PMID 33961781]; SPINT1 (BioGRID) [PMID 35831314]; STAT1 (BioGRID) [PMID 33961781]; STIL (BioGRID) [PMID 33961781]; STK26 (BioGRID) [PMID 33961781]; SUSD6 (IntAct/BioGRID) [PMID 32296183]; SVIP (IntAct/BioGRID) [PMID 32296183]; SYMPK (BioGRID) [PMID 33961781]; SYVN1 (IntAct/HPRD) [PMID 18656546]; TANGO6 (BioGRID) [PMID 33961781]; TBC1D2B (BioGRID) [PMID 33961781]; TBC1D4 (BioGRID) [PMID 33961781]; TCF7L2 (BioGRID) [PMID 33961781]; TELO2 (BioGRID) [PMID 33961781]; THBS1 (BioGRID) [PMID 33961781]; TLE5 (BioGRID) [PMID 33961781]; TMEM74 (BioGRID) [PMID 33961781]; TNFAIP3 (BioGRID) [PMID 34839354]; TNS4 (BioGRID) [PMID 33961781]; TONSL (BioGRID) [PMID 33961781].
UBXN6 interacts with TRAPPC5 (BioGRID) [PMID 33961781]; TRIB1 (BioGRID) [PMID 33961781]; TRIM25 (BioGRID) [PMID 22939629, 29117863]; TRIM32 (BioGRID) [PMID 33961781]; TRIM39 (IntAct/BioGRID) [PMID 25416956, 29892012, 31515488, 32296183]; TRIM67 (BioGRID) [PMID 36215168]; TRIP12 (BioGRID) [PMID 33961781]; TSTD2 (BioGRID) [PMID 33961781]; TTF2 (BioGRID) [PMID 33961781]; TUBA1B (BioGRID) [PMID 33961781]; TUBA1C (BioGRID) [PMID 22337587]; TUBB6 (BioGRID) [PMID 22337587]; TUBGCP6 (BioGRID) [PMID 33961781]; TXNRD3 (BioGRID) [PMID 33961781]; UBA1 (IntAct) [PMID 25260751]; UBC (BioGRID) [PMID 27753622]; UBE2N (IntAct) [PMID 25260751]; UBE2V1 (IntAct) [PMID 25260751]; UBXN1 (BioGRID) [PMID 33961781]; UBXN10 (IntAct/BioGRID) [PMID 26389662, 32296183]; UBXN2A (IntAct/BioGRID) [PMID 26186194, 28514442, 32296183, 33961781]; UBXN2B (IntAct/BioGRID) [PMID 32296183]; UBXN4 (BioGRID) [PMID 26389662]; UCKL1 (BioGRID) [PMID 33961781]; UFD1 (BioGRID) [PMID 19275885].
UBXN6 interacts with UGGT1 (BioGRID) [PMID 22337587]; UHRF1 (BioGRID) [PMID 33961781]; USP32 (BioGRID) [PMID 33961781]; USP34 (BioGRID) [PMID 33961781]; USP4 (BioGRID) [PMID 33961781]; UTP6 (BioGRID) [PMID 33961781]; VCF1 (IntAct/BioGRID) [PMID 26186194, 28514442, 33961781]; VCP (IntAct/BioGRID/HPRD) [PMID 16807242, 18656546, 18775313, 19174149, 19275885, 21896481 and 22 more]; VCPIP1 (IntAct/BioGRID) [PMID 18775313, 33961781]; VCPKMT (IntAct/BioGRID) [PMID 23349634, 26186194, 28514442, 33961781]; VPS13B (BioGRID) [PMID 33961781]; VPS16 (BioGRID) [PMID 33961781]; VPS18 (BioGRID) [PMID 33961781]; VPS33A (BioGRID) [PMID 33961781]; VPS39 (BioGRID) [PMID 22939629]; VPS41 (BioGRID) [PMID 33961781]; WASHC5 (BioGRID) [PMID 33961781]; WDR55 (BioGRID) [PMID 33961781]; WDR81 (BioGRID) [PMID 33961781]; WRAP73 (BioGRID) [PMID 33961781]; XPO6 (BioGRID) [PMID 22939629]; YARS2 (BioGRID) [PMID 33961781]; YOD1 (IntAct/BioGRID) [PMID 27753622, 32296183]; YTHDF1 (BioGRID) [PMID 33961781]; ZC3H7B (BioGRID) [PMID 22939629].
UBXN6 interacts with ZNFX1 (BioGRID) [PMID 33961781]; ZNG1A (BioGRID) [PMID 33961781]; ZNHIT2 (BioGRID) [PMID 33961781]; ZNHIT6 (BioGRID) [PMID 33961781]; ZSWIM8 (BioGRID) [PMID 33961781].
UBXN6 is in a complex with VCP (IntAct) [PMID 14681455, 19818707, 28819009, 30120381, 31847414, 36825201].